Tilarginine
Homo sapiens, DSigDB

Evidence: text mining of abstracts

Genes named with it (10):
- AGT (angiotensinogen): PMID 24180385, 23889806, 22218225, 25020476, 24041944, 24256611
- CASP3 (caspase 3): PMID 24066302, 22069265, 22750746, 21368853, 19927300
- CSF2RA (colony stimulating factor 2 receptor subunit alpha): PMID 20952611, 21212404, 24971771, 23840099, 22690849, 23348803
- CYGB (cytoglobin): PMID 22412088, 21555712, 23525432, 20022989, 22189162
- DDAH2 (DDAH family member 2, ADMA-independent): PMID 21493890, 21493890, 21493890, 23125090, 23125090, 21212404
- EDN1 (endothelin 1): PMID 19995356, 19995356, 22412088, 21664477, 24028618, 23372172
- INS (insulin): PMID 20920043, 20484484, 21483828, 19934009, 23958265, 21397040
- ISYNA1 (inositol-3-phosphate synthase 1): PMID 22388972, 22833406, 20709513, 21664300, 23123628, 23262496
- POLD4 (DNA polymerase delta 4, accessory subunit): PMID 22069265, 20943856, 24032631, 23250488, 23820591
- RHO (rhodopsin): PMID 20636485, 23337471, 21045732, 22036673, 22777934
